DDX28 (Homo sapiens): relations recorded in curated interaction databases

DDX28 interacts with AARS2 (BioGRID) [PMID 34079125]; ABT1 (BioGRID) [PMID 33961781]; ACAD9 (BioGRID) [PMID 32877691]; ACTL6B (BioGRID) [PMID 33961781]; AFG3L2 (BioGRID) [PMID 32877691]; ANLN (BioGRID) [PMID 31586073]; ATAD3A (IntAct) [PMID 22453275]; ATP5F1B (IntAct) [PMID 28892042]; ATP5IF1 (BioGRID) [PMID 32877691]; ATP5MF-PTCD1 (BioGRID) [PMID 32877691]; ATP5PB (BioGRID) [PMID 32877691]; ATP6V1A (BioGRID) [PMID 22939629]; ATP6V1D (BioGRID) [PMID 22939629]; ATP6V1H (BioGRID) [PMID 22939629]; ATPAF1 (BioGRID) [PMID 32877691]; AUH (BioGRID) [PMID 32877691]; C1QBP (IntAct/BioGRID) [PMID 28892042, 32877691]; CARS2 (BioGRID) [PMID 32877691]; CBX6 (BioGRID) [PMID 33961781]; CCL3 (BioGRID) [PMID 33961781]; CIT (BioGRID) [PMID 31586073]; CLEC11A (BioGRID) [PMID 33961781]; CS (BioGRID) [PMID 34079125]; CUL3 (IntAct/BioGRID) [PMID 21145461]; D2HGDH (BioGRID) [PMID 33961781].
DDX28 interacts with DAP3 (BioGRID) [PMID 32877691]; DDRGK1 (BioGRID) [PMID 32807901]; DDX39A (BioGRID) [PMID 32393512]; DGCR2 (BioGRID) [PMID 33961781]; DKKL1 (BioGRID) [PMID 33961781]; DLAT (IntAct) [PMID 28892042]; DLD (IntAct) [PMID 28892042]; DLST (IntAct/BioGRID) [PMID 28892042, 32877691]; DUSP1 (IntAct/BioGRID) [PMID 31980649]; E2F4 (BIND) [PMID 11799066]; ECHS1 (BioGRID) [PMID 32877691]; ECT2 (BioGRID) [PMID 31586073]; EIF4ENIF1 (BioGRID) [PMID 34133714]; EMC2 (IntAct/BioGRID) [PMID 26496610]; EPDR1 (BioGRID) [PMID 33961781]; ERAL1 (IntAct/BioGRID) [PMID 28892042, 32877691]; ESR1 (IntAct/BioGRID) [PMID 31527615]; FAM120A (BioGRID) [PMID 33961781]; FASTKD2 (IntAct/BioGRID) [PMID 28514442, 28892042, 32877691, 33961781]; GATD3 (BioGRID) [PMID 32877691]; GLB1 (BioGRID) [PMID 33961781]; GLS (BioGRID) [PMID 32877691]; GRSF1 (BioGRID) [PMID 32877691]; GUF1 (BioGRID) [PMID 32877691]; H1-7 (BioGRID) [PMID 33961781].
DDX28 interacts with HADHA (IntAct) [PMID 28892042]; HARS2 (BioGRID) [PMID 32877691]; HINT2 (BioGRID) [PMID 32877691]; HNF4A (BIND) [PMID 14988562]; HNRNPA1 (BioGRID) [PMID 22446626, 25324306]; HNRNPDL (BioGRID) [PMID 32877691]; HNRNPL (BioGRID) [PMID 32877691]; HSCB (IntAct/BioGRID) [PMID 28380382]; HSPA5 (IntAct) [PMID 28892042]; HSPA9 (IntAct) [PMID 28892042]; HSPD1 (IntAct) [PMID 28892042]; IFI16 (BioGRID) [PMID 25693804]; ILF2 (BioGRID) [PMID 22939629]; KIF14 (BioGRID) [PMID 31586073]; KIF20A (BioGRID) [PMID 31586073]; KLHL14 (BioGRID) [PMID 33961781]; LAMTOR3 (BioGRID) [PMID 22939629]; LETM1 (BioGRID) [PMID 32877691]; LIN28A (IntAct/BioGRID) [PMID 33961781, 34816099]; LMNB2 (BioGRID) [PMID 33961781]; LONP1 (BioGRID) [PMID 33961781]; LRPPRC (IntAct/BioGRID) [PMID 28892042, 32877691]; MALSU1 (IntAct/BioGRID) [PMID 28514442, 28892042, 33961781]; MAN2B2 (BioGRID) [PMID 33961781]; MATR3 (IntAct/BioGRID) [PMID 26496610].
DDX28 interacts with MCAT (IntAct/BioGRID) [PMID 28514442, 28892042, 33961781]; MDH2 (BioGRID) [PMID 32877691]; METAP2 (IntAct/BioGRID) [PMID 28514442, 33961781]; METTL15 (BioGRID) [PMID 32877691]; METTL17 (BioGRID) [PMID 32877691]; MFAP4 (BioGRID) [PMID 33961781]; MFF (BioGRID) [PMID 22939629]; MIEF1 (IntAct) [PMID 28892042]; MMAB (BioGRID) [PMID 32877691]; MOV10 (BioGRID) [PMID 32877691]; MPHOSPH8 (IntAct/BioGRID) [PMID 26496610]; MRM3 (IntAct/BioGRID) [PMID 28892042, 32877691, 33961781]; MRPL11 (BioGRID) [PMID 22939629, 32877691]; MRPL12 (BioGRID) [PMID 32877691, 33961781]; MRPL13 (BioGRID) [PMID 33961781]; MRPL15 (BioGRID) [PMID 32877691]; MRPL17 (BioGRID) [PMID 22939629]; MRPL18 (BioGRID) [PMID 33961781]; MRPL2 (BioGRID) [PMID 22939629, 32877691, 33961781]; MRPL20 (BioGRID) [PMID 32877691]; MRPL21 (BioGRID) [PMID 32877691]; MRPL24 (BioGRID) [PMID 32877691]; MRPL27 (BioGRID) [PMID 32877691]; MRPL28 (BioGRID) [PMID 32877691]; MRPL30 (BioGRID) [PMID 32877691, 33961781].
DDX28 interacts with MRPL32 (BioGRID) [PMID 22939629]; MRPL37 (BioGRID) [PMID 32877691]; MRPL4 (IntAct/BioGRID) [PMID 26186194, 28514442, 32877691, 33961781]; MRPL42 (BioGRID) [PMID 22939629, 32877691]; MRPL43 (BioGRID) [PMID 32877691]; MRPL44 (BioGRID) [PMID 32877691]; MRPL45 (BioGRID) [PMID 32877691]; MRPL46 (BioGRID) [PMID 32877691]; MRPL48 (BioGRID) [PMID 32877691]; MRPL49 (BioGRID) [PMID 32877691]; MRPL50 (BioGRID) [PMID 32877691]; MRPL52 (BioGRID) [PMID 22939629]; MRPL57 (BioGRID) [PMID 22939629]; MRPL58 (IntAct/BioGRID) [PMID 20186120, 22939629]; MRPL9 (BioGRID) [PMID 22939629]; MRPS12 (BioGRID) [PMID 32877691]; MRPS14 (BioGRID) [PMID 32877691]; MRPS16 (BioGRID) [PMID 32877691]; MRPS18A (BioGRID) [PMID 32877691]; MRPS18B (BioGRID) [PMID 32877691]; MRPS2 (BioGRID) [PMID 32877691]; MRPS22 (BioGRID) [PMID 32877691]; MRPS23 (BioGRID) [PMID 32877691]; MRPS24 (BioGRID) [PMID 32877691]; MRPS25 (BioGRID) [PMID 32877691].
DDX28 interacts with MRPS26 (BioGRID) [PMID 32877691]; MRPS27 (BioGRID) [PMID 32877691]; MRPS28 (BioGRID) [PMID 32877691]; MRPS30 (BioGRID) [PMID 26186194, 33961781]; MRPS31 (BioGRID) [PMID 32877691]; MRPS33 (BioGRID) [PMID 32877691]; MRPS34 (BioGRID) [PMID 32877691]; MRPS35 (BioGRID) [PMID 32877691]; MRPS5 (BioGRID) [PMID 32877691]; MRPS6 (BioGRID) [PMID 32877691]; MRPS7 (BioGRID) [PMID 32877691]; MRPS9 (BioGRID) [PMID 32877691]; MRRF (BioGRID) [PMID 32877691]; MTERF3 (IntAct/BioGRID) [PMID 28514442, 28892042, 32877691, 33961781]; MTERF4 (IntAct) [PMID 28892042]; MTG2 (IntAct/BioGRID) [PMID 28892042, 32877691]; MTIF2 (BioGRID) [PMID 32877691]; MYC (BioGRID) [PMID 35013218]; MYCN (BioGRID) [PMID 35013218]; NDUFA12 (BioGRID) [PMID 32877691]; NDUFA2 (BioGRID) [PMID 32877691]; NDUFA5 (BioGRID) [PMID 32877691]; NDUFA6 (BioGRID) [PMID 32877691]; NDUFA7 (BioGRID) [PMID 32877691]; NDUFA9 (BioGRID) [PMID 32877691].
DDX28 interacts with NDUFAB1 (IntAct) [PMID 28892042]; NDUFS1 (BioGRID) [PMID 32877691]; NDUFS2 (BioGRID) [PMID 32877691]; NDUFS3 (BioGRID) [PMID 32877691]; NDUFS4 (BioGRID) [PMID 32877691]; NDUFS6 (BioGRID) [PMID 32877691]; NDUFS7 (BioGRID) [PMID 32877691]; NDUFS8 (BioGRID) [PMID 32877691]; NDUFV1 (BioGRID) [PMID 32877691]; NDUFV2 (BioGRID) [PMID 32877691]; NDUFV3 (BioGRID) [PMID 32877691]; NEIL1 (BioGRID) [PMID 33961781]; NFS1 (BioGRID) [PMID 32877691]; NGRN (IntAct/BioGRID) [PMID 28514442, 33961781]; NIFK (BioGRID) [PMID 32877691]; NIPSNAP1 (BioGRID) [PMID 32877691]; NME4 (BioGRID) [PMID 32877691]; NOA1 (IntAct) [PMID 28892042]; NSUN4 (IntAct) [PMID 28892042]; NTRK1 (BioGRID) [PMID 25921289]; OGDH (IntAct/BioGRID) [PMID 28892042, 32877691]; OGT (BioGRID) [PMID 32994395]; OTUB2 (BioGRID) [PMID 30662561]; PCDH7 (BioGRID) [PMID 22939629]; PDHA1 (IntAct/BioGRID) [PMID 28892042, 34079125].
DDX28 interacts with PDHB (IntAct) [PMID 28892042]; PDK1 (IntAct) [PMID 28892042]; PDK2 (IntAct) [PMID 28892042]; PDK3 (IntAct) [PMID 28892042]; PLEKHA4 (BioGRID) [PMID 31091453]; PMPCB (BioGRID) [PMID 32877691]; PNMA2 (BioGRID) [PMID 33961781]; PNPT1 (BioGRID) [PMID 32877691]; POLRMT (IntAct/BioGRID) [PMID 28892042, 32877691]; POU5F1 (BioGRID) [PMID 26687479]; PPP1CC (BioGRID) [PMID 30344098]; PRR3 (BioGRID) [PMID 33961781]; PSME1 (BioGRID) [PMID 33961781]; PTCD1 (IntAct/BioGRID) [PMID 28514442, 28892042, 33961781]; PTCD3 (BioGRID) [PMID 32877691]; PTPRR (IntAct/BioGRID) [PMID 31980649]; PYCR1 (BioGRID) [PMID 32877691]; PYCR2 (BioGRID) [PMID 32877691]; RAB11B (BioGRID) [PMID 22939629]; RAC1 (IntAct/BioGRID) [PMID 31980649]; RAF1 (BioGRID) [PMID 36244648]; RBM47 (BioGRID) [PMID 33961781]; RBMS2 (BioGRID) [PMID 22939629, 33961781]; RBPMS (BioGRID) [PMID 34133714]; RC3H1 (BioGRID) [PMID 30209976].
DDX28 interacts with RC3H2 (BioGRID) [PMID 30209976]; RECQL4 (BioGRID) [PMID 29229926]; RIOK1 (BioGRID) [PMID 21081503]; RPL10 (BioGRID) [PMID 33961781]; RPUSD4 (IntAct/BioGRID) [PMID 28514442, 32877691, 33961781]; SCAP (BioGRID) [PMID 33961781]; SERBP1 (BioGRID) [PMID 28695742]; SF3B3 (BioGRID) [PMID 33961781]; SH3KBP1 (BioGRID) [PMID 19531213]; SHMT2 (BioGRID) [PMID 32877691]; SLIRP (IntAct/BioGRID) [PMID 28892042, 32877691]; SOX2 (BioGRID) [PMID 34732716]; SRSF3 (BioGRID) [PMID 33961781]; SRSF7 (BioGRID) [PMID 33961781]; SUPT5H (BioGRID) [PMID 33961781]; SUPV3L1 (BioGRID) [PMID 32877691]; TACO1 (BioGRID) [PMID 32877691]; TCIRG1 (BioGRID) [PMID 22939629]; TDRD3 (BioGRID) [PMID 32877691]; TFB1M (IntAct) [PMID 28892042]; TIMM44 (BioGRID) [PMID 32877691]; TMEM43 (BioGRID) [PMID 22939629]; TNIP2 (BioGRID) [PMID 27609421]; TOP3B (BioGRID) [PMID 32877691]; TRIM67 (BioGRID) [PMID 36215168].
DDX28 interacts with TRMT10C (BioGRID) [PMID 32877691]; TRUB2 (IntAct/BioGRID) [PMID 28514442, 32877691, 33961781]; UBR5 (IntAct/BioGRID) [PMID 28514442, 33961781]; UPF1 (BioGRID) [PMID 32877691]; USP13 (BioGRID) [PMID 33961781]; USP30 (BioGRID) [PMID 32877691]; VWA8 (BioGRID) [PMID 32877691]; YARS2 (IntAct/BioGRID) [PMID 28514442, 28892042, 33961781]; YBX1 (IntAct) [PMID 23986595, 25497084, 28892042]; YBX2 (BioGRID) [PMID 33961781]; ZC3H3 (BioGRID) [PMID 33961781]; ZNRD2 (IntAct/BioGRID) [PMID 28514442, 33961781]; ZRANB1 (BioGRID) [PMID 35944360].
DDX28 is in a complex with DHX30 (CORUM) [PMID 25683715]; FASTKD2 (CORUM) [PMID 25683715]; FASTKD5 (CORUM) [PMID 25683715]; GRSF1 (CORUM) [PMID 25683715].